Organism: Homo sapiens
Source: Harmonizome dataset GAD High Level Gene-Disease Associations
Set type: disease
Association: gene-disease associations curated from genetic association studies
Measurement: genetic association by data aggregation from genome-wide association and other genetic association studies

Genes (2206):
HLA-DRB1, HLA-DQB1, TNF, CTLA4, HLA-DQA1, IL10, NOD2, HLA-B, PTPN22, IL1B, IL6, IL4, HLA-C, HLA-A, TGFB1, IL1RN, IL4R, ADRB2, IL23R, CD14, TLR4, IFNG, IL13, IL1A, MICA,
LTA, FCGR2A, ACE, VDR, CCR5, IL12B, FCGR3A, IL2, MEFV, GSTM1, MTHFR, MBL2, HLA-DPB1, IL18, STAT4, GSTP1, TNFRSF1B, IRF5, FCGR3B, MS4A2, TAP2, NOS3, GSTT1, CCL2, TLR2,
IL2RA, TAP1, APOE, FLG, BTNL2, TNFRSF1A, SLC22A4, PDCD1, HLA-DRA, STAT6, ABCB1, HLA-DQB2, ICAM1, IL1R1, CCL5, NAT2, SLC22A5, TNFAIP3, CD40, NOTCH4, SLC11A1, SERPINE1, SCGB1A1, LTC4S, TLR9,
IL12A, CXCL8, ADAM33, MIF, MMP9, PADI4, VEGFA, SPINK1, FCGR2B, FAS, NOS2, PTPN2, TRAF1, DLG5, CFTR, IL7R, KIR2DL2, IL21, NOS1, CRP, TSBP1, MMP1, TP53, KIR3DS1, TPMT,
KIR2DS1, CIITA, CCR2, CCR3, C5, KIR2DL3, STAT3, KIR3DL1, IER3, PTPRC, F5, KIR2DL1, HLA-G, SOD2, KIR2DS5, MICB, FASLG, PSMB9, CD28, NFKB1, KIR2DS2, MMP3, KIR2DS3, HLA-DRB5, NFKBIL1,
PPARG, SUMO4, KIR2DL5A, ERBB3, IRF1, ESR1, TYK2, IBD5, F2, TNFSF15, ALOX5, PSORS1C1, MYO9B, PTGS2, HLA-DRB4, NOD1, NR3C1, SERPINA1, PSMB8, EDN1, KIR2DS4, FOXP3, SPP1, NKX2-3, IFNGR1,
CCL11, CYP1A1, CYSLTR1, ICOS, BLK, C4A, SPINK5, FCER1A, CD58, HMOX1, SLC24A3, TNFSF4, SLC6A4, MBP, ORMDL3, AIRE, BACH2, PON1, TBX21, AGT, CMA1, SELE, ITGAM, CYP2D6, TAGAP,
TG, CCL21, ALOX5AP, MST1, MMP2, HLA-DPA1, MPO, HLA-DRB3, EPHX1, AGTR1, PRKCQ, PRRC2A, IL18RAP, MOG, VARS2, TBXA2R, IL33R, HSPA1B, CD86, TSHR, IL2RB, TNIP1, OLIG3, CXCL12, IL5,
CDSN, NFKBIA, KIR2DL4, CFB, HLA-DQA2, DAB2, JAK2, HSPA1L, PRSS1, TNXB, NLRP3, CDKAL1, PTGER4, REL, CAT, DEFB1, ACP1, IL3, IL9, HLA-DMB, HFE, GPC5, HAVCR1, CXCR2, PTGDR,
PARP1, GNB3, LPP, UBASH3A, CYP27B1, SLC26A3, IL12RB1, IL12RB2, CDK6, DPP10, CD24, CHI3L1, IL15, HSPA1A, KIR3DL2, KIR3DL3, CYBA, HLA-DMA, NEUROD1, BDNF, CR1, PECAM1, CSMD1, HAVCR2, TLR3,
BLTP1, C3, CCHCR1, IFNGR2, TYMS, FGB, HLA-DOB, TRIM26, BAG6, HLA-E, CYP2C19, POU5F1, MMP12, IL6R, NQO1, BSN, CD40LG, CCR6, TLR6, RUNX1, C2, CSF2, KIF5A, PHF11, RGS1,
MUCL3, HNMT, RPL5, ELP1, ZNF365, FOXP1, IL13RA1, TIMP2, F13A1, ETS1, CHRM3, MTRR, IL17F, PXK, ITPA, IL18R1, CX3CR1, PRL, SCGB3A2, CD19, FPR1, TNFRSF14, TLR1, AR, MSH5,
IL16, GATA3, TNFRSF11B, C4B, BCL2, AIF1, LTA4H, SERPINA3, TLR10, RFC1, PRF1, HTR2A, ITLN1, CARD9, PSORS1C3, CD80, TCF19, DBP, DNASE1, CBLB, PAX5, IRAK3, IRAK1, ADA, TRB,
PVT1, CD4, TLR5, ESR2, HSPA2, CYP2C9, LAMB1, IL26, TIMP1, XRCC1, CYP3A5, AICDA, HERC2, MUC7, CYSLTR2, LCT, CCL24, HP, SGCZ, PRDM1, TGFB2, SLC30A8, EPHX2, CCL1, IL5RA,
TRA, KLRC1, KLRC2, CD6, IFNA1, OAS1, C1QTNF6, SOCS1, HNF1A, ABO, GC, MTR, SELP, ITGA4, FUT2, CTSH, AGER, IGF2, CRHR1, TNFRSF10A, IL20RA, IGHG1, CYP1A2, CXCR4, TSLP,
UBE2L3, SMAD3, CNTF, APOH, VCAM1, KCNH7, IL10RA, KIF1B, IL23A, LEP, MDM2, CD69, ARSB, TNFSF11, DDR1, CCN2, ATXN2, TNFRSF6B, TNFRSF13B, LILRA3, HNF4A, PTPRD, TNFSF13B, NR1I2, TLR7,
CCR1, CCR4, IL1R2, C1QA, SELL, TAPBP, SH2D2A, SUOX, GOT1, DUSP1, C1GALT1, PHOX2B, PTPN11, MPHOSPH9, NAT1, NCR3, GSTA1, ITGB3, IGF1, CYP24A1, COMT, RASGRP1, WHR1, CCL26, APOB,
PSORS1C2, CHRM2, MMP7, ALDH2, NELL1, SLC19A1, PGM1, GGH, TRAF6, RNASE3, RAD50, RNF39, MYLK, CLEC16A, RNF5, SHH, SFTPD, TIMELESS, NCF4, IFNAR2, IFNAR1, IRAK4, TRIM15, SMAP1, AGTR2,
SMOC2, MLH1, UCP2, PTGDR2, FCER2, MC1R, A2M, ITPR3, BDKRB2, IL38, ITGA2, ITGAX, CFH, PTPN13, FCER1G, EOMES, PLA2G7, UNC5C, PLA2G2E, HLA-F, CEP43, TF, IFNB1, HLA-DOA, SPRED2,
C6orf15, MS4A1, SOD3, CCL17, RASGRP3, APOC3, ABL1, TAC1, IL21R, UBL3, CTNNA3, MAN2A1, BTN2A1, CYP2R1, CLIC1, P2RX7, NGFR, UBD, KCNJ11, PUM1, IL10RB, FCAR, AGPAT1, XCR1, CHIA,
LPL, NRG3, IRX3, CD3E, CD22, CYP17A1, ABCC1, TENM4, RXRB, PBX2, IL6ST, CDKN1A, C1QB, TGFBR2, PTGER3, PPT2, SFTPB, IRS1, MYD88, LBP, PALD1, DLD, ABCF1, PAX4, LMO4,
CCL7, TCF7L2, CASP7, ABHD16A, KLRD1, ELMO1, TIRAP, ADIPOQ, CD209, PPARA, KITLG, PLEK, BTN3A2, GCLM, NFE2L2, COL4A1, MECP2, IRF2, DSG1, COL1A1, IFNLR1, PRKCH, PRKCA, TLR8, GZMB,
RUNX3, COG6, TOX, POU2F1, ATP6V1G2, TNFSF8, ADRB3, IFNA17, TNFRSF11A, STAT2, STAT1, PDE4D, BCL2A1, IGF2R, LY6G6C, LIF, ADRA2A, FBXO11, CNR1, GABBR1, ADCY9, CYFIP2, TYR, DCC, SH2D1A,
LYN, NFKBIE, FGF1, TH, IL9R, LRP5, CHIT1, RELN, KLK7, EGR2, LRRK2, NFKB2, PCDH15, NRIP1, IL11, RAB5B, WDR7, PARD3, TNFRSF25, CD244, ARG1, SPATA2, TRADD, HSPG2, FEN1,
BPI, DXO, CXCR3, IL22, ATIC, PLAU, PLAT, NPPA, KRT8, EDNRA, EDNRB, APOM, FBXO33, APBA3, COL11A2, ARHGAP45, CYP19A1, IGKC, PRNP, PDGFRA, TRIM21, IL1RAP, PTGDS, POU3F1, FADS1,
LST1, PAFAH1B1, CHRM1, IL36RN, TNFRSF10B, TFDP1, OR2H1, PTPN6, ZNF311, FAF1, THY1, IL37, ERAP1, LAG3, RARRES2, NELFE, XPO4, TCF7, PRDX5, CSNK2B, MICC, MAP3K1, MAP3K7, CNDP1, CENPE,
SH3GL2, GAD2, DSCAM, PLXNA4, SKIC2, MPG, ADH5, GPANK1, S100A8, S100A2, STX8, PLP1, CRH, CR2, TGFBR1, PTGER1, PTGER2, OXTR, GCKR, H2BC15, TNFAIP1, OR12D3, FBXO3, TNFSF13, FABP2,
ADH1B, APEX1, OGG1, CLSTN2, CCL3, GSTM3, PPP1R10, CASP8, CASP9, SERPINE2, SOX10, PPARGC1A, CYP2E1, FCGR1A, ALOX15, LMAN1, SLC26A4, CDH1, MERTK, TRPS1, GCLC, IL11RA, SELPLG, CRYAB, HRH4,
PSMA6, BAX, ANGPT1, HAAO, KLF12, CPNE4, PTTG1, MBD4, IRF7, ITK, FGFRL1, PARK7, TNFRSF17, BICD1, FPGS, TRHDE, MSX2, TAB2, TAB1, CYP3A4, CDK2, IL7, ADAR, EGF, CASP10,
SAA1, LTB, UBE2E3, KDR, ADORA2A, SRPK2, CYP4F3, GCK, ZSCAN31, TRIM31, NEBL, CXCL10, SATB1, FKBP5, PDE4B, ITGAV, ITGAE, LY6G6E, TDG, SLC36A2, ST2, ADRA2C, PDE11A, KIDINS220, WNT4,
PCNA, INPP4A, ADAM17, IL24, XRCC3, XRCC4, REG1A, REG1B, OSR1, SERPINB7, INSL6, APEH, GPC6, RFC2, CSF1R, DCN, HSD11B2, GTF2H4, ERG, FBN1, HSPD1, ATP10A, CTSD, CTSS, GPR65,
NFKBIB, VAV2, DEFA5, GSTA4, HS6ST1, YWHAG, LINC00520, DCTN1, PLCL2, PLCL1, ITGB7, NEIL2, LRP1, GATD3, XBP1, MUC4, RELB, RELA, PSORS5, ZFP90, EGR1, NBN, ADARB1, DOCK2, FADD,
COL17A1, IL19, AKR1B1, VWA7, MAPK1, SERPINA6, CRHR2, APBB1IP, RPS26, DRD2, SEL1L, IL36R, RFC5, RFC4, ERCC2, ERCC5, APOC1, CDH13, TREH, ARG2, SC5D, TNP2, TAC3, TAC4, UGT2B17,
PRM1, KLF6, RARB, NRM, DHX16, NOX3, PTGIR, MXI1, KLRB1, ADORA1, ADORA3, TUBB, CSTA, CEBPB, CTNNA2, SYN3, TGFA, B2M, FYCO1, APC, BRD7, BRD2, CSF2RB, ZSCAN9, ABCG2,
PRKACB, EBF1, MET, NHERF1, PLA2G4A, MUC5AC, RORA, B4GALT1, FCN2, HSPB1, LIG4, LIG3, MGST2, CBLIF, ECM1, SLC24A2, IFI16, C5AR1, EPO, HLA-H, FADS2, DLG2, PNMT, GHR, MGAT5,
CTNND2, CYP2J2, TRBV16, XYLT2, CETP, DHODH, PDGFA, NDFIP1, LY6G5C, SVIL, IFNK, GSTO2, GSTO1, HUNK, GRIP1, MYNN, NEDD4L, NTNG1, MMP14, MMP13, KCNK12, TCN2, TSC1, IL18BP, CALD1,
CLN3, HRAS, POLG, POLE, POLB, POLI, IL17B, POPDC3, DDAH2, GALNT1, SLC25A21, PSTPIP1, IRX4, APOA1, SPARC, TAF5L, CD3D, CD3G, MADCAM1, ADAMTS14, EYA2, NPY, FLOT1, COL2A1, ANKH,
EXOC4, DCLRE1C, ADCYAP1, RXRA, SUMF1, POLR1H, RNF114, MRPL50P1, CREB1, CFLAR, RAC2, PBX1, MRC1, LGALS2, MYO10, PTGS1, ZFP36L1, IL2RG, DDX20, DAXX, FOXJ1, S100A7, SMURF1, TFR2, UVRAG,
PRORP, ATP8B1, TRIM42, MTAP, KCNIP1, SLCO1B1, SPP2, TJP3, PNKP, PRLR, ZSCAN26, ATF5, TNFRSF8, TNFRSF4, CYP1B1, IRS2, TRPV1, CXCL9, DNASE2, SCN5A, VRK1, PIBF1, LZTFL1, HBS1L, GYPA,
TNFSF10, TNFSF18, ASPN, LBH, TNC, LILRB4, SULT1A1, CSMD2, SLC15A2, HIF1A, GHRL, MUC5B, LARS2, GJB2, CCL8, UBP1, PTAFR, DUSP10, PPP1R11, LEPR, RWDD3, CASP3, KRT23, TNKS, FTO,
RYBP, KPNB1, BTLA, SMUG1, GAL, PON2, NECTIN2, EHD4, UGT1A9, UGT1A6, UGT1A7, MUC2, MUC1, CRB1, TRIM10, PPP1R9A, XDH, CX3CL1, HTR5A, CCN4, IL22RA2, IL22RA1, CD1E, CD1A, EMSY,
IKBKB, GNL1, COBL, TRG, AKAP13, EGFR, IMPDH2, CHRND, PGBD1, MUTYH, MVK, ALK, TGFBR3, LY86, ENPP1, ELF3, COL4A3, GJA5, EIF2B5, PLAUR, AKAP6, ERBB4, SELENOS, HHEX, DNMT3A,
PRKAG2, IL36A, IL36B, IL36G, ZNF433, ICA1, TOLLIP, IL15RA, OAS3, OASL, PTPRN, TLE4, VIP, IRF3, IRF4, UNG, CRLF2, HPRT1, GHSR, DAO, AGA, MEG3, MAG, CD44, KCNG4,
FYN, CALCR, SP140, ANXA11, PRSS16, STXBP4, RERE, JAZF1, COL23A1, RANBP6, SLC9A3, PLCB1, ADGRB3, MYT1, PRR3, CCR7, POLD1, GLI3, C7, SOCS3, ARPC2, OPN3, RING1, PHTF1, METTL1,
DLK1, AIM2, GPX1, GPM6A, INSIG2, CD72, THBS4, NTHL1, BDKRB1, GCA, PROZ, CHUK, RGMA, DHFR, MLN, CYP21A2, MDC1, RAG1, C3AR1, MAP3K14, SFTPA2, BTBD9, FAAH, NFIA, SLC7A10,
ITGAL, CPEB4, SEZ6L, ITGA2B, NR1D1, PTPN12, CAMKK2, MYDGF, ENTPD6, ALPL, DAG1, BTG1, PSMB4, PSMB1, NICN1, B3GALT5-AS1, ZNF300, SYT4, SYT6, SCHIP1, MARCO, EPB41L3, EPB41L2, GSDME, WNT3,
DKK1, PCNX1, ADAM10, PCSK1, PCSK5, CDC34, CCNA1, MRPS35P1, GJB6, IL20, ADCY2, XRCC2, XRCC5, XRCC6, MEIS1, ELAC2, KCNA5, BCL6, BCL3, CLMN, SERPINB8, SERPINB2, ELP3, KLHDC1, RIPK1,
RIPK2, GLIPR1, LINC01548, ACTN4, ABLIM1, ABLIM2, SPART, TMEM258, WIF1, INSL4, PDX1, SLA, NOTCH3, RAPGEF3, LINC01551, QPCT, EFCAB11, WDR11, H6PD, ANAPC4, MNDA, RAB27A, TRIM2, TRIM5, NUP62,
SSX2IP, ATXN8OS, NFYC, SPAST, THRB, CDH23, CDH26, FLRT2, PPP6C, PDHA2, ERCC6, RGS4, RGS7, RGS2, MRPS9, MRPS6, IFI30, LSM4, H1-3, H1-5, HSD11B1, GTF2H1, IFNW1, LHX5, FLJ20712,
YBX3, STIP1, SDCCAG8, NCOA2, NCOA1, AOAH, PGR, CTSB, CTSC, CTSV, UBA1, LY9, DLX2, CRHBP, RETN, VWF, DEFA6, DEFA4, NRP1, KIFC1, TCERG1, YWHAB, CHST11, DOCK1, SCNN1A,
SCUBE1, PTHLH, TDP2, PIP, PI3, AMT, EPHA8, COL9A2, BBOX1, IGSF6, ITGB2, ITGB8, SLC37A1, FGA, NRDE2, LY96, NEIL1, RAD54B, RAD54L, ABCB5, ABCB9, PMAIP1, MAML2, MKNK1, PTPN21,
MAPKAPK2, CHRNA1, FSHR, GDAP1, CYP27A1, PSORS4, GLO1, SFRP2, SFRP1, SFRP5, AADAT, AADAC, KLK11, RNF123, THBD, AUH, CPVL, IMMP2L, PPP1R14C, PCDH12, PCDH18, PVR, SNW1, HELZ, RBAK,
TEKT1, PINX1, ZNF148, SOD1, KCNN4, SORCS1, MAPK3, CCL13, STAT5A, ANP32B, HPSE2, RASGRP4, HCK, CCDC180, HCLS1, HCG4, PHF1, DRD3, ENTPD5, KIF3A, TMEFF2, DIAPH1, POU2AF1, HSD17B8, ERCC1,
ERCC3, ERCC4, PFKL, APOC2, CDH11, BCL2L1, CPA6, NPHS2, NPHS1, ABL2, SLC6A12, CTBP2, SIGIRR, MTIF3, CAMTA1, RPS6KB1, TPSB2, F2RL3, F2RL1, XAB2, ERO1B, DNMT1, SLC6A11, HMGCS2, OAZ1,
KRAS, ADAM8, WFDC1, PRM3, IGHG3, CAMK2D, JAK3, JAK1, PRKDC, RIMS1, EMX2, PRKD2, RARA, F12, TIGD2, MRPS18B, VPS52, DUOX1, DUOX2, SALL3, GCH1, AUTS2, PDE2A, STK38L, S100Z,
ABT1, ICAM3, CXCR6, PRSS3, PRSS2, AQP5, ETNPPL, RAD51D, RAD51C, RAD51B, S100A10, S100A14, CACNA2D1, GRK4, BSCL2, ADGRA1, DDB2, TNR, KRT38, SV2B, EHF, GRB10, PRKCSH, PSMD3, PSMD2,
ADCY7, HDAC1, HDAC3, HDAC2, HDAC5, CST2, TOMM40, GP6, GP2, MAN1A1, RARG, MALT1, COL18A1, DNAH17, DNAH12, SLC14A1, RGS16, RGS14, RGS12, NUP98, XPC, SMAD7, SMAD2, MUS81, APP,
IGFBP2, IGFBP3, IGFBP5, CDC5L, CLC, GAB3, GAB1, ASAP1, ASAP2, CALCRL, SPG7, GNA12, MFGE8, PEG10, CCL22, SULF2, ITGBL1, CITED2, INSR, RPA1, RPA3, RPA2, FOXP2, GP1BA, DUSP22,
YAF2, EDIL3, TMEM74B, DFFA, REV3L, ECE2, CHN2, IL13RA2, LMNB1, PMP2, ZHX2, HS3ST4, HS3ST2, ZP4, DEK, GBA3, ESAM, SLC40A1, CPM, CPO, CPQ, HHIP, ARIH1, SMARCE1, SMYD2,
HIP1, CYBB, FCN3, FCN1, WNT2B, HSPB2, NAV3, NAV2, LIG1, TAF7, TAF3, ALAD, PDCD2, HDLBP, MGST1, VAPB, BPIFA1, DMBT1, PRKG1, CREM, AGR2, TRIM22, F2R, IHH, KMO,
TMPO, ECM2, MAPK14, MAPK10, MAPK13, CYP2B6, CSF3R, EXOSC6, PSMB10, LPAR3, SUN1, RGR, TIMP4, DDX1, SLITRK1, PRKRA, TSN, TANK, ROM1, FUT3, ACTB, MGAT1, SHMT1, JUN, ATL1,
NPAS3, FSTL1, KCNJ13, KCNJ16, XIAP, CLCA1, GCM1, XYLT1, ITPKC, MIPOL1, TRPM3, CD83, KIRREL1, CACNA2D3, RFC3, PIK3R1, CGN, FER, ANKRD7, PDGFB, FHIT, KCNH5, MFNG, C4BPB, PTPN1,
NNMT, ARRB2, ARRB1, PSMA4, OSTF1, CCNH, PIAS1, SDHD, ADRA1A, ADRA1B, GABRG3, AHSA2P, HMGB1, PDE10A, TGM2, DNAJB1, DNAJB6, SAE1, PPP1R3F, PPP1R3B, CAST, ADAM23, ANXA3, ANXA5, HTN3,
USH2A, PYGL, MST1R, SHBG, MMP16, MMP11, MMP19, AHSG, EGLN3, DNAH5, GNB1, OPN1LW, SYMPK, FLNB, IBD2, EFEMP1, TXN, WRN, TCF12, TRBV6-1, ANPEP, PSMD9, EPS15, LPA, GALNT3,
CD101, CD109, ZFP36, VIPR1, CACNG6, SLC25A27, PSTPIP2, NEUROD2, NEFL, NEFH, NRG1, PSAT1, KLRA1P, CLASP2, IRX1, APOA5, SLIT3, DBH, MANBA, AMPD1, PITX1, RDH10, CD38, KAT2B, ADAMTS10,
ADAMTS13, EYA1, SMARCB1, FXYD5, MAFB, IGLV@, RASGRF1, GALNT17, TRAF5, GRM8, GRM7, GRM1, NR2F2, EIF2S3, TPH2, TPO, EN1, FLT1, LTBR, MAP3K5, ST8SIA4, WAS, LCK, RNASE2, TOP2B,
FGF9, FGF4, FGF2, SDC4, SGCD, CNTN2, DGKZ, DGKH, CILK1, EMCN, MEAK7, EXOC5, ANK1, COTL1, RAMP2, PGGT1B, RYR2, KIAA1755, GAD1, OSMR, CBL, SLC22A6, SLC22A3, HIC2, ABCA7,
ABCA1, HAND1, ZNF266, RPH3A, FBN2, GMPPB, MAS1, RAD52, RAD51, SURF1, CORO2A, STK31, MAP2K3, MAP2K6, KDM5D, GYS1, TCEAL1, SPN, ATP2A2, XPA, NAALAD2, NRXN3, NRXN1, TMC1, TMC2,
CPLX1, PBX3, GALR1, CHD1L, MYO1G, LGALS3, LGALS1, TAX1BP1, SMAD4, PRDM16, GRIN2B, DIO2, DIO3, MMP26, OXT, HJV, CNOT6L, PTK2, PRKAA2, GNAS, NMNAT2, ACTR3, OR5V1, GNRH1, LEMD2,
COL15A1, S100A9, S100A5, S100A4, S100A6, S100A1, S100A3, BRCA1, BRCA2, TFRC, NEUROG3, IVL, PFDN4, DDOST, ACVRL1, MAD1L1, IGHM, TRDN, TTPA, CPB2, GABPA, AOX1, BCHE, G6PD, G6PC1,
CUBN, KCNIP4, RPS6KA4, RPS6KA5, CA10, CD74, SFMBT2, COX11, ETFA, NOS2P1, NOS2P2, PER3, JDP2, B3GALT4, TNFRSF9, INS, FCGRT, SFTPC, ADAMTSL1, ROBO2, TRPV4, IARS1, FGFR4, FGFR3, CXCL5,
CXCL6, PTGFR, FMN2, SPRR1B, TNFAIP6, GFI1, OR12D2, OR2W1, SCAF8, FBLN5, CYLD, ZNF236, MRE11, TRAM2, TGFB3, NR2C1, SNTB1, FLI1, KCNMB1, SIRT3, LITAF, TNFSF12, CROT, TNIP2, SNX7,
DLAT, GABRA3, DOCK3, NEU1, ADH1C, SLC30A7, APEX2, KMT2C, BATF, GDNF, SIGLEC8, ZNF45, LILRB1, SULT1A2, CDC42, DPYD, TCL1A, TYRP1, NUDT1, MEF2C, RPLP1, TCP1, APOA4, CACNA1I, CACNA1C,
CACNA1D, CACNA1F, SLC15A1, PAX3, PDE7B, DSG3, OR2J2, PEX10, MTTP, HBA1, UCP1, TEC, RAP2B, ALS2, LMO7, CDKN2B, AGTPBP1, EHHADH, NME7, GSTM4, UST, TREX1, P4HA2, PPP1R18, TNFSF14,
LAMC2, TERC, CASP5, CASP2, AKT3, NCF2, NCF1, KCNB2, CNTNAP2, IRAK2, PDLIM1, ZDHHC1, QKI, PPFIA2, BACE2, PKP1, TNNI1, LSM2, PDYN, PON3, NDST3, SNX9, UGT1A8, UGT1A1, FGL2,
CCRL2, RCBTB1, EPS8L2, BTC, NXPH1, BTK, KATNB1, TXNDC5, PRICKLE2, SPINK4, SPINK2, CREBL2, ARPC1A, MN1, ADK, JUND, CELF4, MC4R, PLCG1, N4BP1, N4BP2, FCGR1BP, IKBKE, EXO1, LRRTM1,
ALOX12, SEMA6D, COQ8B, NPPB, IFITM3, PI16, FBXL2, SLC26A2, EFNA5, SCG3, SQOR, PAICS, NAB2, TP73, JAG1, CHRNE, USP25, ADAMTS3, ADAMTS9, ARHGEF3, CDH3, MYO3A, TREM1, FAM167A, FGD3,
SLC6A7, SLC6A6, ENAH, YES1, TNFRSF13C, SEC23IP, CD99, DEFB103A, C6orf62, SOX8, SOX9, SOX2, SOX6, SOX5, KLRC4, CYP11B2, STAU2, SDHAF4, HECA, CD2, MAS1L, ADCYAP1R1, ABCC8, ABCC4, ABCC6,
ABCC2, RYR3, RAD23B, RAD23A, IFNA2, IFNA5, ELF1, ELF5, FOLR1, RIT2, HRH2, HRH3, HIBCH, IPO13, GJA4, EIF2B4, EIF2B2, EIF2B3, EIF2B1, MYT1L, CADPS, TIPARP, LORICRIN, LOX, COL19A1,
CMKLR2, P2RY1, MEP1A, DOT1L, CARS1, ZNF91, TBX20, RNPEPL1, VPS41, KLK1, NDUFS2, MICAL2, PITPNM2, DNMT3B, ZNF175, PTEN, ELAVL2, LIPC, HDC, RMC1, MTHFD1, TBP, ZNF432, GABRB2, MRPS17P7,
TENT4A, FOXD3, COX7C, NKX2-5, OAS2, MTNR1B, MTNR1A, POMC, PTPRT, PTPRG, PTPRE, PTPRA, PTPRM, PTPRK, DMPK, TFPI, APCS, LTBP4, FIGN, BID, KIT, KIN, TNFRSF18, FOSL2, CCNG2,
PDE9A, LRP1B, DAP, AGL, PIK3C3, MAL, CD48, CD46, GAS7, CALCA, CUL2, ARHGAP8, ULBP3, CXCL11, UACA, ZIC1, ING3, ACP5, AMPH, IL17RB, MTMR3, OR11A1, SACS, STXBP6, CDK7,
HAPLN1, PRKCB, PRKCE, SETDB2, SYK, CENPC, TFEC, ECI2, BCL10, L1CAM, CYP11A1, RPH3AL, MYH13, LEF1, PDE1C, MIA, GREB1, SLAMF1, DEFB104A, PODXL, SLC9A1, PLCB2, PLCB3, PLCB4, CCK,
GUCY1A2, MNAT1, SEMA3D, GLP2R, C1QTNF3, NDUFAB1, CNMD, LECT2, LSP1, SPARCL1, SLC12A2, SLC12A8, STK24, CCR9, CDKN2A, S100B, OVOL1, GSC, ATP2B2, CACNG4, IDE, SORL1, POLD2, DLC1, ORC5,
NR0B2, TACR2, TACR1, SH2B3, UTS2, CYYR1, BBX, C6, SANBR, SOCS5, ITPR1, HRES1, TAS1R1, GTF2E2, MUC3A, PHTF2, ASIC1, ASIC2, PMP22, PCDHGC3, POP4, ACE2, LTF, HNF1B, CSF1,
CNTN5, CDC42BPA, BMPR2, MS4A3, SDR16C5, MLANA, MYB, TBC1D2, GATA6, CCND3, FH, LAMA1, ATP4B, ADORA2B, CSK, IL6STP1, UGT2B7, SCAMP3, RAB38, RAB3C, HSPA8, PPP2R2C, SYNPR, DAP3, PELI1,
CYP4F8, ASB1, ASB7, SAG, TREX2, CYLC2, SLC25A2, SLC25A1, MASP1, MASP2, VDAC1, ADRB1, TRIM39, GIPR, LPIN2, SLC1A7, SLC1A2, SLC2A1, GTF2IRD1, CREBBP, ADD2, KRT86, DPP4, IK, STMN1,
SP110, PLN, HTRA1, ADGRG6, MYH9, SATB2, PIP5K1B, SYNGAP1, GPR35, HBG2, CLDN10, FKBP4, IFNA10, FKBPL, IGL, IGK, IGH, GPX4, PARVB, OPRM1, TUBGCP3, HPSE, RAG2, HAT1, NHLH2,
USP4, GBP1, SFTPA1, BTBD1, GNGT1, CAVIN1

Gene list: immune
